Organism: Sus scrofa
Source: Gene Ontology annotations
Aspect: cellular component
Evidence codes: IBA biological aspect of ancestor; IEA electronic annotation

Genes annotated directly (2):
- FCER1G: part of, IEA
- MS4A2 (membrane spanning 4-domains A2): part of, IBA; IEA

GO term: Fc-epsilon receptor I complex
A protein complex composed of an Fc-epsilon RI alpha chain and an Fc-epsilon RI gamma chain dimer with or without an Fc-episilon RI beta chain and additional signaling components. The complex functions primarily as an activating receptor for IgE.
Identifier: GO:0032998
Synonyms: FceRI complex
Parent terms: is a Fc receptor complex
